microRNA set: AAGUGCU
Species: Rattus norvegicus
Database: miEAA, miRBase Seed family mature

microRNAs (2):
rno-miR-105 rno-miR-291a-3p
